KLHDC8A
Homo sapiens, Harmonizome dataset Pathway Commons Protein-Protein Interactions

kelch domain containing 8A. This gene encodes a kelch domain-containing protein which is upregulated in cancer. Upregulated expression of the encoded protein may provide an alternative pathway for tumors to maintain aggressiveness in the absence of epidermal growth factor receptor dependence. Alternative splicing results in multiple transcript variants. [provided by RefSeq, Dec 2012] (NCBI Entrez Gene Database, 55220)

Link: http://www.ncbi.nlm.nih.gov/gene/55220
Set type: interacting protein
Association: protein-protein associations from low-throughput or high-throughput protein-protein interaction data
Measurement: association by data aggregation

Genes (2):
NUDC, NUDCD3
